LOXL1 (Homo sapiens): relations recorded in MSigDB transcription factor motif sets

LOXL1 has its expression controlled by NF1; NHLH1; NR3C1; REPIN1; SREBF1.